Organism: Homo sapiens
Source: Enrichr library Rummagene signatures
Set type: gene sets mined from supplementary tables of open-access papers
Resource: https://rummagene.com/

Labelled down (77):
- AKAP6 (A-kinase anchoring protein 6)
- ALAS1 (5'-aminolevulinate synthase 1)
- AMPH (amphiphysin)
- ANK2 (ankyrin 2)
- AP2A2 (adaptor related protein complex 2 subunit alpha 2)
- APC (APC regulator of Wnt signaling pathway)
- ARF4 (ARF GTPase 4)
- ARPC5L (actin related protein 2/3 complex subunit 5 like)
- ARRB1 (arrestin beta 1)
- ASAH1 (N-acylsphingosine amidohydrolase 1)
- ATP5F1A (ATP synthase F1 subunit alpha)
- ATP6V1B2 (ATPase H+ transporting V1 subunit B2)
- ATP8A2 (ATPase phospholipid transporting 8A2)
- CAMK2G (calcium/calmodulin dependent protein kinase II gamma)
- CCNH (cyclin H)
- CDC42 (cell division cycle 42)
- CDK5R1 (cyclin dependent kinase 5 regulatory subunit 1)
- CERK (ceramide kinase)
- CERS6 (ceramide synthase 6)
- CLTC (clathrin heavy chain)
- CSNK1D (casein kinase 1 delta)
- DHDDS (dehydrodolichyl diphosphate synthase subunit)
- DNM1 (dynamin 1)
- EIF2S1 (eukaryotic translation initiation factor 2 subunit alpha)
- EIF4E (eukaryotic translation initiation factor 4E)
- GLRB (glycine receptor beta)
- GNB1 (G protein subunit beta 1)
- GOT1 (glutamic-oxaloacetic transaminase 1)
- GRIA3 (glutamate ionotropic receptor AMPA type subunit 3)
- GSTO1 (glutathione S-transferase omega 1)
- IDH3B (isocitrate dehydrogenase (NAD(+)) 3 non-catalytic subunit beta)
- ITPR1 (inositol 1,4,5-trisphosphate receptor type 1)
- KRAS (KRas proto-oncogene, GTPase)
- L1CAM (L1 cell adhesion molecule)
- MAGED1 (MAGE family member D1)
- MAPK1 (mitogen-activated protein kinase 1)
- MAPK10 (mitogen-activated protein kinase 10)
- MAPK8 (mitogen-activated protein kinase 8)
- MDH1 (malate dehydrogenase 1)
- NDUFA6 (NADH:ubiquinone oxidoreductase subunit A6)
- NDUFB6 (NADH:ubiquinone oxidoreductase subunit B6)
- NME1 (NME/NM23 nucleoside diphosphate kinase 1)
- NNT (nicotinamide nucleotide transhydrogenase)
- PGK1 (phosphoglycerate kinase 1)
- PI4K2A (phosphatidylinositol 4-kinase type 2 alpha)
- PIK3R3 (phosphoinositide-3-kinase regulatory subunit 3)
- PIN1 (peptidylprolyl cis/trans isomerase, NIMA-interacting 1)
- PITPNA (phosphatidylinositol transfer protein alpha)
- PITPNB (phosphatidylinositol transfer protein beta)
- PJA2 (praja ring finger ubiquitin ligase 2)
- PLCB1 (phospholipase C beta 1)
- PPP2CA (protein phosphatase 2 catalytic subunit alpha)
- PPP2R2B (protein phosphatase 2 regulatory subunit Bbeta)
- PPP2R5C (protein phosphatase 2 regulatory subunit B'gamma)
- PPP2R5E (protein phosphatase 2 regulatory subunit B'epsilon)
- PPP3CB (protein phosphatase 3 catalytic subunit beta)
- PRKACB (protein kinase cAMP-activated catalytic subunit beta)
- PRKAR1A (protein kinase cAMP-dependent type I regulatory subunit alpha)
- PRKAR2B (protein kinase cAMP-dependent type II regulatory subunit beta)
- PRKCB (protein kinase C beta)
- PSMB4 (proteasome 20S subunit beta 4)
- PSMD14 (proteasome 26S subunit, non-ATPase 14)
- PSMD4 (proteasome 26S subunit ubiquitin receptor, non-ATPase 4)
- RAB11A (RAB11A, member RAS oncogene family)
- RAB3A (RAB3A, member RAS oncogene family)
- RAP1GAP (RAP1 GTPase activating protein)
- RGS4 (regulator of G protein signaling 4)
- SDC2 (syndecan 2)
- STXBP1 (syntaxin binding protein 1)
- SYNJ1 (synaptojanin 1)
- TIMM10 (translocase of inner mitochondrial membrane 10)
- TPM3 (tropomyosin 3)
- TUBB (tubulin beta class I)
- TUBB2A (tubulin beta 2A class IIa)
- TUBB3 (tubulin beta 3 class III)
- UQCRB (ubiquinol-cytochrome c reductase binding protein)
- YWHAB (tyrosine 3-monooxygenase/tryptophan 5-monooxygenase activation protein beta)

Gene list: PMC7674452-41598 2020 76891 MOESM1 ESM.xlsx-Enrichment Down-Reg genes-Unnamed 5
Study: PMC7674452
